Organism: Saccharomyces cerevisiae S288C
Source: Alliance of Genome Resources disease annotations
Evidence codes: IEA electronic annotation

Associated genes (1):
- GAL10 (bifunctional UDP-glucose 4-epimerase/aldose 1-epimerase): implicated via orthology, IEA based on GALE (Hsa)

Disease: galactose epimerase deficiency
A galactosemia that has material basis in homozygous or compound heterozygous mutation in the GALE gene on chromosome 1p36.11.
Identifier: DOID:0111458
Synonyms: epimerase deficiency galactosemia; epimerase deficiency galactosemias; GALAC3; galactose epimerase deficiencies; Galactosemia 3; Galactosemia III
Parent terms: is a autosomal recessive disease; is a galactosemia
